# 15931389-table3

Organism: Homo sapiens
Source: Harmonizome dataset GeneSigDB Published Gene Signatures
Set type: PubMedID
Association: gene-PubMedID associations by PubMedID of publication reporting gene signature
Measurement: association by data aggregation

Genes (10):
ANK3, BUB1, CCNB1, CES1, FGFR2, GBX2, HCFC1, MKI67, RNF2, USP22

Study: PMID:15931389
Link: http://genesigdb.org/genesigdb/signaturedetail.jsp?signatureId=15931389-table3
